RSK3 (ribosomal protein S6 kinase A2)
Homo sapiens, KEA3, The Kinase Library library

Content: substrates predicted from peptide-array kinase motifs

Predicted substrates (802):
DDX3X, NSD2, PPARGC1A, STAR, ARHGAP35, IL1A, PRKAR2B, NHSL3, PYGB, H2BC8, RIF1, TBC1D9B, EML4, WNK4, KIF2C, CLDN23, ANKS1A, LATS2, RAP1GAP2, EPB41L4A, ULK1, REPS1, FAM13A, NR4A1, ETHE1,
ALKBH5, TJP3, KCNK5, DEPDC5, RND3, TRPV1, EHBP1L1, FXYD1, PPP1R12B, SSTR5, ITGB3BP, MUC16, KMT2A, ZNF212, TOP2A, GRN, PPP1R3A, ZNF507, REM2, CUX1, CREB1, PRKD3, UBE2O, RHBDF2, HIVEP1,
NCOR1, PARD3, TP53RK, PRR14L, CDK16, NCAPD3, AKNA, TTC39A, ZNF219, CTNND1, PFKP, PHRF1, RBSN, NFATC2, SETD1A, TRA2A, GOLGA8M, ESR2, TOPORS, MAP3K5, SLC9A1, EI24, PPP1R16B, URI1, PAK6,
WDR13, MAGED2, STK11IP, PML, PWWP2B, CREBZF, SUN2, GATA2, SMARCC1, KLHL3, LIMK2, BAD, INTS1, RFX5, CDK11B, BAIAP2L2, CCDC80, EPC1, MGA, RASD2, MYO3A, CENPA, P3H3, RPTOR, MATR3,
HEXIM1, BMP2K, MAPKAP1, MDH1, MORC3, UCKL1, PDE3B, FRMD4B, TWIST1, MAP4K1, SLX9, ATF1, RSF1, MELK, COIL, KCNK9, CD74, PRRG4, MAP3K3, DDX20, APTX, HBP1, PPHLN1, PHACTR4, HMGXB4,
SYDE1, SUPT16H, ARHGAP9, TATDN2, GATA3, SLC66A2, AREL1, STRADA, NIBAN1, PLXDC2, MPIG6B, CAMK2A, RBM15, THEMIS2, TRPS1, SACK1G, PAK3, PYGM, KSR2, ALOX5, KCNK3, PTGFRN, HLCS, DENND6A, WNK1,
DMXL2, PIANP, H2BC21, AMPH, LEMD2, H2BC7, TMEM237, ADCYAP1R1, DOCK2, IRAG2, ARID4B, CDC25B, GSK3A, DVL3, BOK, ARHGEF26, CABLES1, NR4A2, CDCA7, WDR4, PHF8, PFKFB2, PLEKHA5, FOSL2, TOR4A,
PRAM1, VANGL1, ADGRL1, AKAP9, MYO5B, CASP9, ZC3H11A, FAM110A, RNF169, OSBPL5, CAD, PITPNM2, FBXO41, SVIL, ARHGAP23, SKI, LSR, PTPN12, ARAP1, MCOLN1, GOLGA8J, EVI5, ARID4A, IBTK, SON,
AKAP5, ZFYVE26, PRKAG2, ADRB2, SOS1, NCAPH, AKAP17A, CLASP1, FLNA, KIF1C, SMCHD1, INTS3, CDC42BPA, RBM17, CFTR, CRYBG3, KIF3A, PDLIM5, PPP1R1A, RNF19A, TBC1D4, SEPTIN1, KIF2A, SCAP, KMT2B,
SLC8B1, ACIN1, SASH1, GLI1, PKP3, LRCH3, EXOC3L2, IRS1, SYNM, ZCCHC17, NADK, TSPYL2, RASSF4, H2BC9, LHX3, RBM8A, POLR3C, WWC3, ARHGAP11A, ATRX, PRR36, SELENON, ITPKB, MEX3D, PLEC,
LDB1, PRKD2, RAPGEF6, ASH1L, SACK1E, APAF1, SHE, PRPF38B, LIN9, ZZZ3, ATOSB, PIP5K1C, TTC7A, DEPTOR, RGCC, PHETA1, POM121, RPS6, RASGRP2, PRKD1, IL2RA, GOLGA8T, TPR, SCARF1, KCNK2,
SAP30, KSR1, DTL, SLC43A2, CASR, TBC1D2, GPR161, ATXN1, BRCA1, AGAP3, SLC6A15, GP1BA, ZFP36L1, EDC3, WDR81, EPRS1, HDGFL2, MLLT3, FBXO42, GAS7, GANAB, CAMSAP1, CYTH2, H2BC3, TBX21,
METTL13, NEO1, SALL3, FOXP4, SRSF3, LYL1, CBX4, AKAP13, KIF23, AKAP12, STK32C, ZZEF1, SH2D3A, DUOX1, FGD1, ZBTB11, MTUS1, ZC3H11B, RNF217, MAP2, KCNQ1, LRPAP1, SCAF1, BAHD1, CAPN2,
CLCN2, CDK18, MARK4, ZFC3H1, MTMR10, PELI1, COMMD3-BMI1, XPC, ARFGEF2, SASH3, SMARCAD1, ITPR1, CASKIN2, FILIP1, SIK2, TCF20, CNOT12, ARHGAP39, ZNF839, EYA1, GPATCH2, HPS5, GAS2L1, RECQL4, DLC1,
CDK17, SLC12A3, TKFC, TNNI3, GABRB3, CTNNB1, LBR, GOLGA3, TESK2, DSN1, KCNJ16, SF1, CCDC120, PDE7B, H2BC15, PIN1, HEXD, IRS2, PCF11, FTSJ3, USP34, TNS3, RARA, SAP30L, DMAP1,
KCNMB4, PANK2, PPP1R8, PLXNB1, PCGF2, MLXIPL, YWHAB, KCNN2, TAF15, PPP6R3, PHF2, MTF2, SUCO, SLC14A2, RIPK1, ARHGAP17, ING5, H2BC12L, CRYBG1, TASOR, MICAL3, AQP8, MYH15, SECISBP2L, PREX1,
CTDP1, KANK1, OSBPL11, PKD1, H2BC13, GOLGA8K, MARK1, RTN4, SPAG1, TEX2, TMEM131, FKBP15, VHL, LRFN4, CEP128, RHBDF1, PKD2, ZNF512B, PPP1R18, NGEF, MAST3, NR4A3, HNRNPU, TCOF1, CRACR2B,
FHIP1B, SLA2, DOT1L, NCF1, AEBP2, RNF208, SPIRE2, LARP1B, ARHGEF18, POM121C, MAGI3, RALA, CCPG1, GTF2F1, THSD1, SLC27A3, MKI67, NAV1, ARHGEF28, NLGN2, DISP2, THRAP3, DSP, GPR15, SBSPON,
PHACTR2, PABIR1, ZNF337, MYO9B, ATL2, DUSP11, ARHGAP21, CAMKK1, PRICKLE3, SPECC1L, ORAI1, SRSF10, CACNA1C, ELF3, SRSF4, ARHGAP20, CDK14, MACF1, PPP1R3G, MYBPC3, VTN, SPEG, RREB1, CCNT1, GRK7,
ZFP91, CAAP1, PRKDC, HNRNPL, ZNF609, WDR43, PHC3, MORC2, FHOD3, ZBTB44, FLNC, CLK1, ESR1, PHLDB1, GOLGA8H, RAPGEF1, ARHGAP22, PLPP7, CDK9, CDK13, TTC39B, SIPA1L1, ZC3HAV1, SRSF12, PCNT,
PDCD11, RNF111, SKP2, TPH2, LARP1, ZRANB2, ALYREF, ARHGEF12, NFATC4, H2BC6, PFKFB3, SPN, PPDPF, BEGAIN, ERBB2, SLC20A1, ARHGEF17, KIF13B, EPSTI1, DAPK3, SRRM1, HTATSF1, KIF27, BMI1, ADRB1,
AQP2, ATAD2, CDKN1C, ERMP1, ZFR, RAB11FIP5, CHKB, TACSTD2, IWS1, IRF2BP2, SYTL1, RNF157, CX3CR1, TP53BP1, RGS18, GPATCH8, MIDEAS, YJU2B, CHD1, TTN, GLI3, CARMIL1, ABCB1, TNS1, CLIC6,
SORBS2, ARHGAP45, WDR62, OSBPL10, SENP7, USP13, PCNX1, PABIR2, H2BC11, LYAR, TRPC6, PHC2, EIF4G1, BMAL1, ILF3, TNFRSF11A, LYST, GIT2, KCNJ13, PPP1R12C, SOX9, PHF20, LAG3, MEPCE, PPIP5K2,
DDRGK1, PHF14, PAK4, NOLC1, STARD13, YWHAZ, FRS2, P2RY2, DDA1, PLCB3, H2BC14, FUS, PRDM2, SETD2, BOD1L1, EMSY, UBA1, GTF3C1, EPS8L1, PPP1R13L, ACTL8, KDM3B, PDE3A, CEP170B, LIMCH1,
IRF2BPL, ZNF318, H2BC26, PHLDB2, KCNH2, RASGRF1, GPBP1, PFAS, OBSCN, DAAM2, MAGEA1, ASPHD1, SLBP, PRKCA, KMT2C, GLI2, RASSF1, NAA38, BRD1, INCENP, TRIM17, PLPP6, ADGRG1, HSD17B11, MEX3C,
MINK1, PLEKHG2, CTDSPL2, PARP10, H2BC5, NT5C, CTR9, HEATR3, REM1, CLK4, POLR1E, WRNIP1, ATRIP, CHERP, DONSON, CDK12, MLPH, ILDR1, RASAL2, THOC5, TJP2, KATNIP, LARP4B, ANKRD33B, MICALL1,
DMXL1, RIN2, DRD4, UBR5, SLC39A7, ABLIM3, CCDC86, ACAP1, LTF, PPP1R12A, PYGO2, TPGS1, PDCD4, NET1, KLC2, KMT2D, MAST4, RGS3, BTK, DENND5B, DR1, IMMT, SLC4A2, S1PR1, TERT,
NUFIP2, CGNL1, WDHD1, DGKZ, CDCA2, RYR2, RCSD1, H2BC10, CSF2RB, ALDH7A1, PRM2, RET, PRRT3, PYGL, GAB2, MAST2, ARHGAP19, EIF4B, ATG16L2, SSH3, PLEKHA6, RAB11FIP4, IQGAP3, RBM5, FAM47A,
MCOLN2, CIC, IRAG1, PITPNB, H2BC4, GTF2I, PHF3, SRRM2, MVD, ALPK3, REPS2, GATA1, MAP7D3, STK11, CLK2, RAPGEF2, LRRFIP2, TRA2B, TGFB1I1, PPP1R10, GPBP1L1, CAPN1, TRIM3, RBM34, UTP20,
CRACD, STARD8, CDC25A, ATXN7L2, KNL1, ZMYM4, SRC, PTPDC1, NDE1, MYO10, RPL34, JADE2, H2BC12, USP35, RASAL3, YWHAG, CCDC88A, PLIN5, AFAP1L1, ZC3H13, NFKB2, SPATS2, GRIN1, EP400, HUWE1,
MAST1, ATR, BRWD3, RRAD, FHOD1, PRRC2C, NCK1, GRM7, RIPOR2, PCLO, ATP1A1, KAT6A, PIP5K1B, NOP2, LLGL2, DLGAP1, ZNF687, IER2, PPP2R5D, SGO2, SP100, PXN, MAP3K11, RARG, LIPE,
PAPOLG, ZNF518A, CDR2L, IGF2R, NCOR2, NCK2, MAP3K2, PITPNC1, LMO7, LURAP1, MIIP, MYCT1, NSD1, RASGRF2, SDC2, TBC1D30, NES, RBM15B, BSN, H2BC18, RSBN1, MSL2, MTMR14, FBXW7, PBRM1,
SRSF2, RAP1B
